Organism: Saccharomyces cerevisiae
Source: YeastEnrichr library GO Biological Process 2018
Set type: genes annotated to a Gene Ontology biological process

Genes (24):
- RSP5 (NEDD4 family E3 ubiquitin-protein ligase)
- GUF1 (GTPase GUF1)
- RDS2 (gluconeogenesis transcription factor RDS2)
- HBS1 (ribosome dissociation factor GTPase HBS1)
- RRI1 (COP9 signalosome catalytic subunit RRI1)
- PHO85 (cyclin-dependent serine/threonine-protein kinase PHO85)
- TSC3 (Tsc3p)
- SNF4 (AMP-activated serine/threonine-protein kinase regulatory subunit SNF4)
- DBF4 (protein serine/threonine kinase activating protein DBF4)
- CLB6 (B-type cyclin CLB6)
- CLB5 (B-type cyclin CLB5)
- SIP4 (Sip4p)
- TAH18 (NAPDH-dependent diflavin reductase)
- ERT1 (Ert1p)
- SWE1 (tyrosine protein kinase SWE1)
- THI3 (branched-chain-2-oxoacid decarboxylase THI3)
- UPF3 (Upf3p)
- DOM34 (ribosome dissociation factor DOM34)
- SNF1 (AMP-activated serine/threonine-protein kinase catalytic subunit SNF1)
- GSM1 (Zn(II)2Cys6 transcription factor GSM1)
- RLI1 (Fe-S cluster-binding ribosome biosynthesis protein)
- PBP1 (Pbp1p)
- THI2 (Thi2p)
- PDC2 (Pdc2p)

Gene list: positive regulation of cellular biosynthetic process (GO:0031328)
